# mRNA cytidine N-acetyltransferase activity

Organism: Mus musculus
Source: Gene Ontology annotations
Aspect: molecular function
Evidence codes: IBA biological aspect of ancestor; IEA electronic annotation; ISO sequence orthology; ISS sequence or structural similarity

Catalysis of the reaction: a cytidine in mRNA + acetyl-CoA + ATP + H2O = ADP + an N(4)-acetylcytidine in mRNA + CoA + H+ + phosphate.

Genes annotated directly (1):
- Nat10 (N-acetyltransferase 10): enables, ISS; IBA; IEA; ISO

Identifier: GO:0106162
Parent terms: is a N-acetyltransferase activity; is a catalytic activity, acting on a nucleic acid
